Organism: Mus musculus
Source: Alliance of Genome Resources disease annotations
Evidence codes: IEA electronic annotation

Associated genes (1):
- Pex5 (peroxisomal biogenesis factor 5): implicated via orthology, IEA based on PEX5 (Hsa)

Disease: peroxisome biogenesis disorder 2B
A peroxisomal biogenesis disorder that has material basis in homozygous mutation in the PEX5 gene on chromosome 12p13.3.
Identifier: DOID:0080622
Synonyms: PBD2B
Parent terms: is a autosomal recessive disease; is a peroxisomal biogenesis disorder; is a adrenoleukodystrophy
